Organism: Schizosaccharomyces pombe
Source: PomBase single-locus phenotype annotations

Genes whose perturbation gives this phenotype (1):
- dam1 (DASH complex subunit Dam1): dam1delta (deletion, microscopy) PMID:33529549

Phenotype: abolished chromosome oscillation at meiotic metaphase I
A cellular process phenotype in which the oscillations of homologous chromosomes which occurs at meiotic metaphase I is abolished.
Identifier: FYPO:0008088
Synonyms: loss of chromosome oscillation at meiotic metaphase I
Parent terms: is a abnormal chromosome oscillation at meiotic metaphase I
